Breast_Shen04_45genes_DownRegulated
Homo sapiens, GeneSigDB

Supp Table 7b. Meta-signature gene list. The excel file contains a list of Unigene ID  gene symbol  and full name of the down regulated genes in the meta-signature.

Tissue: Breast
Study organism: Human
Platform: multiple platforms
Source paper: PMID 15598354, SuppTable7b1

Genes (37):
ABCD3, ACADSB, ADRA2A, AHCYL1, ATP5MC2, BCL2, CNR1, CREBBP, CX3CR1, DOCK3, GATA3, GEMIN4, GTPBP1, GUCA1A, INSR, ITIH1, ITIH3, MNDA, MSX2, NDP, NHERF2, NPHP1, NPY1R, OMD, PCM1,
PEX12, PPP3CC, PTP4A2, PTPRT, RNASE4, SFRP4, SHBG, SLC12A5, SLC6A12, SLCO1A2, SPRR2C, ZNF629
